Organism: Homo sapiens
Source: Enrichr library Elsevier Pathway Collection
Set type: genes taking part in a curated pathway
Resource: http://www.transgene.ru/disease-pathways/

Genes (25):
- RORC (RAR related orphan receptor C)
- JAK2 (Janus kinase 2)
- IL6ST (interleukin 6 cytokine family signal transducer)
- IL6R (interleukin 6 receptor)
- IL2 (interleukin 2)
- TGFBR1 (transforming growth factor beta receptor 1)
- IL17A (interleukin 17A)
- SMAD3 (SMAD family member 3)
- AHR (aryl hydrocarbon receptor)
- JAK1 (Janus kinase 1)
- IL21 (interleukin 21)
- IL22 (interleukin 22)
- IRF4 (interferon regulatory factor 4)
- RORA (RAR related orphan receptor A)
- IL10 (interleukin 10)
- IL17F (interleukin 17F)
- IL6 (interleukin 6)
- STAT5A (signal transducer and activator of transcription 5A)
- TYK2 (tyrosine kinase 2)
- BCL6 (BCL6 transcription repressor)
- MIR132 (microRNA 132)
- IKZF3 (IKAROS family zinc finger 3)
- STAT3 (signal transducer and activator of transcription 3)
- TGFB1 (transforming growth factor beta 1)
- MIR212 (microRNA 212)

Gene list: AHR Signaling in Th17 Cells Function
